microRNA set: Odf2
Species: Mus musculus
Database: miEAA, miRTarBase mature

microRNAs (1):
- mmu-miR-136-5p
